Organism: Xenopus tropicalis
Source: Alliance of Genome Resources disease annotations
Evidence codes: IEA electronic annotation

Associated genes (1):
- pex13 (peroxisomal biogenesis factor 13): implicated via orthology, IEA based on PEX13 (Hsa)

Disease: peroxisome biogenesis disorder 11B
A peroxisomal biogenesis disorder that is characterized by the overlapping phenotypes of neonatal adrenoleukodystrophy and infantile Refsum disease and that has material basis in homozygous mutation in the PEX13 gene on chromosome 2p15.
Identifier: DOID:0081439
Synonyms: PBD11B
Parent terms: is a autosomal recessive disease; is a peroxisomal biogenesis disorder
